Gene list: Abulia
Species: Homo sapiens
Database: Harmonizome dataset DisGeNET Gene-Disease Associations
Link: https://www.disgenet.org/browser/0/1/0/C0919974
Set type: disease
Association: gene-disease associations curated from genetic association studies
Measurement: genetic association by data aggregation from genome-wide association and other genetic association studies

Genes (9):
- C9orf72 (C9orf72-SMCR8 complex subunit)
- CHMP2B (charged multivesicular body protein 2B)
- GRN (granulin precursor)
- MAPT (microtubule associated protein tau)
- PSEN1 (presenilin 1)
- SQSTM1 (sequestosome 1)
- TMEM106B (transmembrane protein 106B)
- TREM2 (triggering receptor expressed on myeloid cells 2)
- VCP (valosin containing protein)
